Organism: Xenopus tropicalis
Source: Gene Ontology annotations
Aspect: molecular function
Evidence codes: IBA biological aspect of ancestor

Genes annotated directly (1):
- hyal2 (hyaluronidase 2): enables, IBA

GO term: hyaluronoglucuronidase activity
Catalysis of the random hydrolysis of 1,3-linkages between beta-D-glucuronate and N-acetyl-D-glucosamine residues in hyaluronate.
Identifier: GO:0033906
Parent terms: is a glucuronidase activity
